# MSppapa

Organism: Caenorhabditis elegans
Source: WormBase anatomy annotations

embryonic cell

Genes expressed here (4):
- egl-18 (Putative transcription factor egl-18): WBPaper00004833
- elt-6 (Transcription factor elt-6): WBPaper00040986; WBPaper00004833
- hlh-2 (Helix-loop-helix protein hlh-2): WBPaper00002826
- med-1 (GATA-type domain-containing protein): WBPaper00004636

Genes expressed here: WBPaper00040986 (19):
- C25D7.10 (TPT domain-containing protein)
- cdc-5L (Cell division cycle 5-like protein)
- ceh-21 (Homeobox protein ceh-21)
- ceh-41 (Homeobox domain-containing protein)
- dhhc-10 (Palmitoyltransferase)
- die-1 (C2H2-type domain-containing protein)
- eef-1A.1 (Elongation factor 1-alpha)
- egl-27 (Egg-laying defective protein 27;GATA-type domain-containing protein)
- eor-1 (C2H2-type domain-containing protein;Zinc finger protein)
- F21D5.9 (C2H2-type domain-containing protein)
- fkh-4 (Forkhead box protein fkh-4)
- lin-26 (Transcription factor lin-26)
- myrf-2 (Myelin regulatory factor homolog 2, N-terminal)
- pal-1 (Homeobox protein pal-1)
- R144.3 (C2H2-type domain-containing protein)
- saeg-2 (Suppressor of activated egl-4 protein 2)
- sdz-28 (BTB domain-containing protein)
- sup-37 (C2H2-type domain-containing protein)
- tbx-8 (T-box transcription factor tbx-8)

Identifier: WBbt:0006611
Parent terms: is a embryonic cell
